# HP_PROMINENT_SUPRAORBITAL_RIDGES

Organism: Homo sapiens
Source: MSigDB 2026.2.Hs, Human Phenotype Ontology

Prominent supraorbital ridges. Greater than average forward and/or lateral protrusion of the supraorbital portion of the frontal bones. [PMID:19125436]

Members (52):
ABCC9, AIP, ANTXR1, AP1G1, ARX, BORCS8, CHD8, COL11A2, CRELD1, CTCF, EDA, ERCC4, FBXL4, FBXO31, FGFR1, FHL1, FLNA, FREM1, GPR101, GRIA3, HDAC8, JARID2, KCNJ8, LAS1L, LBR,
LMBRD2, MAP2K2, MAP3K7, MED16, OPHN1, PAK3, PDGFRB, PHF6, PHF8, PIK3R1, PITX2, POLR3A, PRR12, PSMC3, PTH1R, RBMX, RPS6KA3, SEC23A, SHANK3, SOST, SP7, SUZ12, TAF1, TOE1, UBE2A,
WDR26, ZSWIM6

Exact source: HP:0000336
